Organism: Homo sapiens
Source: Harmonizome dataset Pathway Commons Protein-Protein Interactions
Set type: interacting protein
Association: protein-protein associations from low-throughput or high-throughput protein-protein interaction data
Measurement: association by data aggregation

Genes (4):
AKT1, CDK1, SMAD2, SMAD3

Set: RGCC
regulator of cell cycle. This gene is thought to regulate cell cycle progression. It is induced by p53 in response to DNA damage, or by sublytic levels of complement system proteins that result in activation of the cell cycle. The encoded protein localizes to the cytoplasm during interphase and to centrosomes during mitosis. The protein forms a complex with polo-like kinase 1. The protein also translocates to the nucleus in response to treatment with complement system proteins, and can associate with and increase the kinase activity of cell division cycle 2 protein. In different assays and cell types, overexpression of this protein has been shown to activate or suppress cell cycle progression. [provided by RefSeq, Jul 2008] (NCBI Entrez Gene Database, 28984)
Link: http://www.ncbi.nlm.nih.gov/gene/28984
